Organism: Homo sapiens
Source: Harmonizome dataset Pathway Commons Protein-Protein Interactions
Set type: interacting protein
Association: protein-protein associations from low-throughput or high-throughput protein-protein interaction data
Measurement: association by data aggregation

Genes (22):
- UBC (ubiquitin C)
- APOE (apolipoprotein E)
- HSP90AA1 (heat shock protein 90 alpha family class A member 1)
- ECSIT (ECSIT signaling integrator)
- COPS6 (COP9 signalosome subunit 6)
- CUL1 (cullin 1)
- FXYD3 (FXYD domain containing ion transport regulator 3)
- PSEN2 (presenilin 2)
- JUN (Jun proto-oncogene, AP-1 transcription factor subunit)
- MAST1 (microtubule associated serine/threonine kinase 1)
- SMAD1 (SMAD family member 1)
- CDKN1C (cyclin dependent kinase inhibitor 1C)
- STYX (serine/threonine/tyrosine interacting protein)
- CDC37 (cell division cycle 37, HSP90 cochaperone)
- PSEN1 (presenilin 1)
- A2M (alpha-2-macroglobulin)
- RNF32 (ring finger protein 32)
- TGFBR1 (transforming growth factor beta receptor 1)
- RBX1 (ring-box 1)
- PRAME (PRAME nuclear receptor transcriptional regulator)
- SKP1 (S-phase kinase associated protein 1)
- HSP90AB1 (heat shock protein 90 alpha family class B member 1)

Gene set: FBXL12
F-box and leucine-rich repeat protein 12. Members of the F-box protein family, such as FBXL12, are characterized by an approximately 40-amino acid F-box motif. SCF complexes, formed by SKP1 (MIM 601434), cullin (see CUL1; MIM 603134), and F-box proteins, act as protein-ubiquitin ligases. F-box proteins interact with SKP1 through the F box, and they interact with ubiquitination targets through other protein interaction domains (Jin et al., 2004 [PubMed 15520277]).[supplied by OMIM, Mar 2008] (NCBI Entrez Gene Database, 54850)
Link: http://www.ncbi.nlm.nih.gov/gene/54850
